THOC6 (Homo sapiens): relations recorded in curated interaction databases

THOC6 interacts with ABI1 (IntAct/BioGRID) [PMID 26496610]; AHCY (IntAct) [PMID 28877994]; ALYREF (BioGRID) [PMID 15998806, 17190602]; ARHGAP26 (IntAct/BioGRID) [PMID 32203420]; ATG16L1 (BioGRID) [PMID 30196744]; BCLAF1 (IntAct/BioGRID) [PMID 26496610]; BRCA1 (BioGRID) [PMID 34591612]; BRD3 (BioGRID) [PMID 30554943]; CCNF (BioGRID) [PMID 33729478, 36114006]; CFTR (IntAct) [PMID 36012204]; CHMP4C (BioGRID) [PMID 31586073]; CPSF6 (BioGRID) [PMID 35271311]; CTTN (IntAct) [PMID 28877994]; DCPS (BioGRID) [PMID 29478914]; DDX39B (BioGRID) [PMID 15998806, 17190602, 27684187, 35271311]; DDX41 (IntAct) [PMID 25920683]; DOT1L (BioGRID) [PMID 35850772]; EFTUD2 (BioGRID) [PMID 22939629]; ELAVL1 (BioGRID) [PMID 19322201]; ESR2 (IntAct/BioGRID) [PMID 21182203, 29509190]; GABARAP (IntAct) [PMID 20562859]; GABARAPL2 (IntAct) [PMID 20562859]; H4C1 (BioGRID) [PMID 30804502]; H4C11 (BioGRID) [PMID 30804502]; H4C12 (BioGRID) [PMID 30804502].
THOC6 interacts with H4C13 (BioGRID) [PMID 30804502]; H4C14 (BioGRID) [PMID 30804502]; H4C15 (BioGRID) [PMID 30804502]; H4C16 (BioGRID) [PMID 30804502]; H4C2 (BioGRID) [PMID 30804502]; H4C3 (BioGRID) [PMID 30804502]; H4C4 (BioGRID) [PMID 30804502]; H4C5 (BioGRID) [PMID 30804502]; H4C6 (BioGRID) [PMID 30804502]; H4C8 (BioGRID) [PMID 30804502]; H4C9 (BioGRID) [PMID 30804502]; HDLBP (BioGRID) [PMID 36244648]; HECTD1 (BioGRID) [PMID 29511261]; HERC2 (BioGRID) [PMID 29511261]; HNF4A (BIND) [PMID 14988562]; HNRNPA0 (BioGRID) [PMID 22939629]; ID1 (IntAct/BioGRID) [PMID 26496610]; IPO13 (BioGRID) [PMID 22939629]; JUN (IntAct) [PMID 25609649]; KRAS (BioGRID) [PMID 27684187]; L1TD1 (IntAct) [PMID 25702638]; LAMP2 (BioGRID) [PMID 22939629]; MAP1LC3A (IntAct) [PMID 20562859]; MEN1 (BioGRID) [PMID 35850772]; MMS19 (BioGRID) [PMID 22678362].
THOC6 interacts with MYC (BioGRID) [PMID 36424410]; MYCN (BioGRID) [PMID 35013218]; NAPA (IntAct) [PMID 28877994]; NAPG (IntAct) [PMID 28877994]; NCBP1 (BioGRID) [PMID 17190602]; NCBP3 (IntAct/BioGRID) [PMID 26382858, 26496610, 32960270]; NMRAL1 (BioGRID) [PMID 31796584]; NUDC (IntAct) [PMID 25036637]; ODF2 (IntAct) [PMID 35709258]; OTULIN (BioGRID) [PMID 36398858]; PARP1 (BioGRID) [PMID 35013556]; PHGDH (IntAct) [PMID 28877994]; PLEKHA4 (BioGRID) [PMID 31091453]; PLEKHA7 (IntAct) [PMID 28877994]; PPP2R1A (BioGRID) [PMID 26344197]; PRKAB2 (IntAct/BioGRID) [PMID 32707033]; PRKDC (BioGRID) [PMID 22939629]; PTEN (BioGRID) [PMID 31685992]; RAF1 (BioGRID) [PMID 36244648]; RHOBTB1 (BioGRID) [PMID 31871319]; RIF1 (BioGRID) [PMID 26344197]; RNF2 (BioGRID) [PMID 24457600]; RNF8 (BioGRID) [PMID 35831895]; RPA1 (BioGRID) [PMID 24332808]; RPA2 (BioGRID) [PMID 24332808].
THOC6 interacts with RPA3 (BioGRID) [PMID 24332808]; RPN1 (IntAct) [PMID 28877994]; RPRD1B (IntAct) [PMID 28877994]; RPSA (IntAct) [PMID 28877994]; RRBP1 (IntAct) [PMID 28877994]; RRP9 (BioGRID) [PMID 22939629]; RSPRY1 (IntAct) [PMID 28877994]; SAFB (IntAct) [PMID 28877994]; SDC4 (IntAct) [PMID 28877994]; SEC13 (IntAct) [PMID 28877994]; SEC23A (IntAct) [PMID 28877994]; SEC23B (IntAct) [PMID 28877994]; SEC24C (IntAct) [PMID 28877994]; SEH1L (IntAct) [PMID 28877994]; SEMA7A (IntAct) [PMID 28877994]; SEPHS1 (IntAct) [PMID 28877994]; SEPTIN2 (IntAct) [PMID 28877994]; SEPTIN7 (IntAct) [PMID 28877994]; SERPINH1 (IntAct) [PMID 28877994]; SET (IntAct) [PMID 28877994]; SETD1A (IntAct) [PMID 28877994]; SF1 (IntAct) [PMID 28877994]; SF3A1 (BioGRID) [PMID 35271311]; SF3B6 (BioGRID) [PMID 22939629]; SFPQ (IntAct) [PMID 28877994].
THOC6 interacts with SGF29 (IntAct) [PMID 28877994]; SGTA (IntAct) [PMID 28877994]; SH3GL1 (IntAct) [PMID 28877994]; SH3KBP1 (IntAct) [PMID 28877994]; SHKBP1 (IntAct) [PMID 28877994]; SIPA1L3 (IntAct) [PMID 28877994]; SLBP (IntAct) [PMID 28877994]; SMN1 (IntAct) [PMID 28877994]; SMN2 (IntAct) [PMID 28877994]; SMTN (IntAct) [PMID 28877994]; SNRNP200 (BioGRID) [PMID 22939629]; SNRNP70 (IntAct/BioGRID) [PMID 28877994, 29802200]; SNRPA (BioGRID) [PMID 35271311]; SNRPB (BioGRID) [PMID 35271311]; SNW1 (IntAct) [PMID 28877994]; SNX9 (IntAct) [PMID 28877994]; SORBS1 (IntAct) [PMID 28877994]; SORBS2 (IntAct) [PMID 28877994]; SPINT1 (IntAct) [PMID 28877994]; SPTAN1 (IntAct) [PMID 28877994]; SPTBN1 (IntAct) [PMID 28877994]; SQSTM1 (IntAct) [PMID 28877994]; SRC (IntAct) [PMID 28877994]; SRRM2 (IntAct/BioGRID) [PMID 22939629, 28877994]; SRRT (IntAct) [PMID 28877994].
THOC6 interacts with SRSF10 (BioGRID) [PMID 22939629]; SSR1 (IntAct) [PMID 28877994]; SSRP1 (BioGRID) [PMID 35271311]; STAU1 (BioGRID) [PMID 36232890]; STOML2 (IntAct) [PMID 28877994]; STON2 (IntAct) [PMID 28877994]; SUZ12 (BioGRID) [PMID 24457600]; TAF15 (BioGRID) [PMID 29884807]; THOC1 (IntAct/BioGRID) [PMID 19165146, 22939629, 26344197, 26496610, 28514442, 29395067 and 1 more]; THOC2 (IntAct/BioGRID) [PMID 15998806, 17190602, 19165146, 22939629, 26344197, 26496610]; THOC3 (IntAct/BioGRID) [PMID 22939629, 26344197, 28514442, 33961781]; THOC5 (IntAct/BioGRID) [PMID 15998806, 22939629, 26344197, 26496610]; THOC7 (IntAct/BioGRID) [PMID 22939629, 26344197, 26496610]; TPR (BioGRID) [PMID 22939629]; TRIM28 (BioGRID) [PMID 29955894]; TRIM55 (BioGRID) [PMID 22939629]; TRIM67 (BioGRID) [PMID 36215168]; U2AF1 (BioGRID) [PMID 22939629]; U2AF2 (BioGRID) [PMID 22939629]; UTRN (BioGRID) [PMID 22939629]; VDAC2 (BioGRID) [PMID 22939629]; WWOX (BioGRID) [PMID 24550385]; ZC3H15 (BioGRID) [PMID 22939629]; ZC3H18 (BioGRID) [PMID 29298432]; ZCCHC8 (BioGRID) [PMID 22939629].
THOC6 interacts with ZNF326 (BioGRID) [PMID 22939629]; ZRANB1 (BioGRID) [PMID 35944360].
THOC6 is in a complex with ACIN1 (CORUM) [PMID 12226669]; ALYREF (IntAct/CORUM) [PMID 12226669, 14681455, 15998806, 33191911]; AQR (CORUM) [PMID 12226669]; BCAS2 (CORUM) [PMID 12226669]; BUD13 (CORUM) [PMID 12226669]; BUD31 (CORUM) [PMID 12226669]; CACTIN (CORUM) [PMID 12226669]; CD2BP2 (CORUM) [PMID 12226669]; CDC40 (CORUM) [PMID 12226669]; CDC5L (CORUM) [PMID 12226669]; CDK12 (CORUM) [PMID 12226669]; CFAP20 (CORUM) [PMID 12226669]; CHTOP (IntAct) [PMID 14681455, 33191911]; CIRBP (CORUM) [PMID 12226669]; CPSF6 (CORUM) [PMID 12226669]; CRNKL1 (CORUM) [PMID 12226669]; CTNNBL1 (CORUM) [PMID 12226669]; CWC15 (CORUM) [PMID 12226669]; CWC22 (CORUM) [PMID 12226669]; DDX17 (CORUM) [PMID 12226669]; DDX23 (CORUM) [PMID 12226669]; DDX39A (IntAct) [PMID 14681455, 33191911]; DDX39B (IntAct/CORUM) [PMID 12226669, 14681455, 15998806, 33191911]; DDX3X (CORUM) [PMID 12226669]; DDX41 (CORUM) [PMID 12226669].
THOC6 is in a complex with DDX46 (CORUM) [PMID 12226669]; DDX5 (CORUM) [PMID 12226669]; DHX15 (CORUM) [PMID 12226669]; DHX16 (CORUM) [PMID 12226669]; DHX38 (CORUM) [PMID 12226669]; DHX8 (CORUM) [PMID 12226669]; DHX9 (CORUM) [PMID 12226669]; DNAJC8 (CORUM) [PMID 12226669]; EFTUD2 (CORUM) [PMID 12226669]; EIF4A3 (CORUM) [PMID 12226669]; ERH (IntAct) [PMID 14681455, 33191911]; ESS2 (CORUM) [PMID 12226669]; FYTTD1 (IntAct) [PMID 14681455, 33191911]; HTATSF1 (CORUM) [PMID 12226669]; IGF2BP3 (CORUM) [PMID 12226669]; IK (CORUM) [PMID 12226669]; ISY1 (CORUM) [PMID 12226669]; LSM2 (CORUM) [PMID 12226669]; LSM3 (CORUM) [PMID 12226669]; LSM4 (CORUM) [PMID 12226669]; LSM6 (CORUM) [PMID 12226669]; LSM7 (CORUM) [PMID 12226669]; LUC7L3 (CORUM) [PMID 12226669]; LUZP4 (IntAct) [PMID 14681455, 33191911]; MAGOH (CORUM) [PMID 12226669].
THOC6 is in a complex with MFAP1 (CORUM) [PMID 12226669]; MOV10 (CORUM) [PMID 12226669]; MTREX (CORUM) [PMID 12226669]; NCBP1 (CORUM) [PMID 12226669]; NCBP2 (CORUM) [PMID 12226669]; NCBP3 (IntAct) [PMID 14681455, 33191911]; NUDT21 (CORUM) [PMID 12226669]; PABPC1 (CORUM) [PMID 12226669]; PAXBP1 (CORUM) [PMID 12226669]; PLRG1 (CORUM) [PMID 12226669]; POLDIP3 (IntAct) [PMID 14681455, 33191911]; PPIE (CORUM) [PMID 12226669]; PPIH (CORUM) [PMID 12226669]; PPIL1 (CORUM) [PMID 12226669]; PPIL2 (CORUM) [PMID 12226669]; PPIL3 (CORUM) [PMID 12226669]; PPM1G (CORUM) [PMID 12226669]; PPWD1 (CORUM) [PMID 12226669]; PRP4K (CORUM) [PMID 12226669]; PRPF18 (CORUM) [PMID 12226669]; PRPF19 (CORUM) [PMID 12226669]; PRPF3 (CORUM) [PMID 12226669]; PRPF31 (CORUM) [PMID 12226669]; PRPF4 (CORUM) [PMID 12226669]; PRPF40A (CORUM) [PMID 12226669].
THOC6 is in a complex with PRPF6 (CORUM) [PMID 12226669]; PRPF8 (CORUM) [PMID 12226669]; PUF60 (CORUM) [PMID 12226669]; RBM15 (CORUM) [PMID 12226669]; RBM17 (CORUM) [PMID 12226669]; RBM22 (CORUM) [PMID 12226669]; RBM25 (CORUM) [PMID 12226669]; RBM39 (CORUM) [PMID 12226669]; RBM8A (CORUM) [PMID 12226669]; RNPS1 (CORUM) [PMID 12226669]; SARNP (IntAct) [PMID 14681455, 33191911]; SART1 (CORUM) [PMID 12226669]; SF1 (CORUM) [PMID 12226669]; SF3A1 (CORUM) [PMID 12226669]; SF3A2 (CORUM) [PMID 12226669]; SF3A3 (CORUM) [PMID 12226669]; SF3B1 (CORUM) [PMID 12226669]; SF3B2 (CORUM) [PMID 12226669]; SF3B3 (CORUM) [PMID 12226669]; SF3B4 (CORUM) [PMID 12226669]; SF3B6 (CORUM) [PMID 12226669]; SLU7 (CORUM) [PMID 12226669]; SMNDC1 (CORUM) [PMID 12226669]; SMU1 (CORUM) [PMID 12226669]; SNRNP200 (CORUM) [PMID 12226669].
THOC6 is in a complex with SNRNP27 (CORUM) [PMID 12226669]; SNRNP40 (CORUM) [PMID 12226669]; SNRNP70 (CORUM) [PMID 12226669]; SNRPA (CORUM) [PMID 12226669]; SNRPA1 (CORUM) [PMID 12226669]; SNRPB (CORUM) [PMID 12226669]; SNRPB2 (CORUM) [PMID 12226669]; SNRPC (CORUM) [PMID 12226669]; SNRPD1 (CORUM) [PMID 12226669]; SNRPD2 (CORUM) [PMID 12226669]; SNRPD3 (CORUM) [PMID 12226669]; SNRPE (CORUM) [PMID 12226669]; SNRPF (CORUM) [PMID 12226669]; SNRPG (CORUM) [PMID 12226669]; SNU13 (CORUM) [PMID 12226669]; SNW1 (CORUM) [PMID 12226669]; SPEN (CORUM) [PMID 12226669]; SRRM1 (CORUM) [PMID 12226669]; SRRM2 (CORUM) [PMID 12226669]; SRRT (CORUM) [PMID 12226669]; SRSF1 (CORUM) [PMID 12226669]; SRSF11 (CORUM) [PMID 12226669]; SRSF2 (CORUM) [PMID 12226669]; SRSF3 (CORUM) [PMID 12226669]; SRSF4 (CORUM) [PMID 12226669].
THOC6 is in a complex with SRSF5 (CORUM) [PMID 12226669]; SRSF6 (CORUM) [PMID 12226669]; SRSF7 (CORUM) [PMID 12226669]; SRSF9 (CORUM) [PMID 12226669]; SYF2 (CORUM) [PMID 12226669]; TCERG1 (CORUM) [PMID 12226669]; TFIP11 (CORUM) [PMID 12226669]; THOC1 (IntAct/CORUM) [PMID 12226669, 14681455, 15833825, 15998806, 33191911]; THOC2 (IntAct/CORUM) [PMID 12226669, 14681455, 15833825, 15998806, 33191911]; THOC3 (IntAct/CORUM) [PMID 12226669, 14681455, 15833825, 15998806, 33191911]; THOC5 (IntAct/CORUM) [PMID 12226669, 14681455, 15833825, 15998806, 33191911]; THOC7 (IntAct/CORUM) [PMID 12226669, 14681455, 15833825, 15998806, 33191911]; TRA2B (CORUM) [PMID 12226669]; TRIR (CORUM) [PMID 12226669]; TXNL4A (CORUM) [PMID 12226669]; U2AF1 (CORUM) [PMID 12226669]; U2AF2 (CORUM) [PMID 12226669]; U2SURP (CORUM) [PMID 12226669]; USP39 (CORUM) [PMID 12226669]; VIRMA (CORUM) [PMID 12226669]; WBP11 (CORUM) [PMID 12226669]; WTAP (CORUM) [PMID 12226669]; XAB2 (CORUM) [PMID 12226669]; ZC3H11A (IntAct) [PMID 14681455, 33191911]; ZNF207 (CORUM) [PMID 12226669].